myofibrillar myopathy 6
Rattus norvegicus, Alliance of Genome Resources disease annotations

A myofibrillar myopathy that is characterized by onset in the first decade of progressive generalized and proximal muscle weakness, respiratory insufficiency, cardiomyopathy, and skeletal deformities related to muscle weakness and that has material basis in heterozygous mutation in the BAG3 gene on chromosome 10q26.

Identifier: DOID:0080097
Synonyms: BAG3-related myofibrillar myopathy; MFM6
Parent terms: is a autosomal dominant disease; is a myofibrillar myopathy
Evidence codes: IEA electronic annotation

Associated genes (1):
- Bag3 (BAG cochaperone 3): implicated via orthology, IEA based on BAG3 (Hsa), bag3 (Dre)
